# RNA endonuclease activity

Organism: Candidozyma auris
Source: Gene Ontology annotations
Aspect: molecular function
Evidence codes: IEA electronic annotation

Catalysis of the cleavage of ester linkages within ribonucleic acid by creating internal breaks.

Genes annotated directly (1):
- B9J08_001295: enables, IEA

Further genes annotated to more specific terms (18):
- B9J08_004636
- CJI97_001011
- CJI97_004414
- CJI97_001703
- B9J08_004039
- CJI97_003823
- CJI97_005144
- CJI97_003030
- CJI97_003568
- CJI97_001861
- B9J08_001380
- B9J08_001607
- CJI97_001224
- B9J08_003749
- CJI97_003985
- B9J08_004351
- B9J08_005060
- CJI97_004716

Identifier: GO:0004521
Synonyms: endoribonuclease activity
Parent terms: is a endonuclease activity; is a RNA nuclease activity
Child terms with annotated genes: tRNA-intron lyase activity (2); RNA endonuclease activity producing 5'-phosphomonoesters, hydrolytic mechanism (12); ribonuclease T2 activity (4)
